breast cancer
Drosophila melanogaster, Alliance of Genome Resources disease annotations

An organ system cancer that originates in the mammary gland.

Identifier: DOID:1612
Synonyms: BRCATA; breast malignant neoplasms; breast malignant tumor; breast malignant tumors; cancer of breast; malignant neoplasm breast
Parent terms: is a organ system cancer; is a Breast Neoplasms
Child terms with annotated genes: female breast cancer (9); HER2 negative breast cancer (7); hormone receptor-positive breast cancer (2); hormone receptor-negative breast cancer (8); male breast cancer (2); breast sarcoma (3); breast carcinoma (156); hereditary breast ovarian cancer syndrome (2)
Evidence codes: IEA electronic annotation

Associated genes (278):
- Acer: implicated via orthology, IEA based on ACE (Hsa)
- Acsl: marker via orthology, IEA based on ACSL3 (Hsa) | implicated via orthology, IEA based on ACSL3 (Hsa)
- AdipoR: implicated via orthology, IEA based on ADIPOR1 (Hsa), ADIPOR2 (Hsa)
- Adsl: marker via orthology, IEA based on Adsl (Rno); IEA based on ADSL (Hsa)
- agt: implicated via orthology, IEA based on MGMT (Hsa) | marker via orthology, IEA based on MGMT (Hsa)
- Akt: implicated via orthology, IEA based on AKT1 (Hsa)
- alphaTry: marker via orthology, IEA based on KLK4 (Hsa)
- alphaTub84B: implicated via orthology, IEA based on TUB3 (Sce)
- alphaTub84D: implicated via orthology, IEA based on TUB3 (Sce)
- alphaTub85E: implicated via orthology, IEA based on TUB3 (Sce)
- AMPKalpha: implicated via orthology, IEA based on PRKAA1 (Hsa)
- Ance: implicated via orthology, IEA based on ACE (Hsa)
- Ance-2: implicated via orthology, IEA based on ACE (Hsa)
- Ance-3: implicated via orthology, IEA based on ACE (Hsa)
- Ance-4: implicated via orthology, IEA based on ACE (Hsa)
- Ance-5: implicated via orthology, IEA based on ACE (Hsa)
- AnxB11: marker via orthology, IEA based on ANXA7 (Hsa)
- Apc: implicated via orthology, IEA based on Apc (Mmu)
- Apc2: implicated via orthology, IEA based on Apc (Mmu)
- asf1: marker via orthology, IEA based on ASF1B (Hsa)
- Atg17: implicated via orthology, IEA based on RB1CC1 (Hsa)
- Atg6: implicated via orthology, IEA based on VPS30 (Sce) | marker via orthology, IEA based on BECN1 (Hsa)
- aurA: implicated via orthology, IEA based on AURKA (Hsa)
- awd: marker via orthology, IEA based on NME1 (Hsa)
- BCAS2: implicated via orthology, IEA based on BCAS2 (Hsa)
- betaTry: marker via orthology, IEA based on KLK4 (Hsa)
- Bre1: implicated via orthology, IEA based on RNF20 (Hsa)
- brm: implicated via orthology, IEA based on Smarca4 (Mmu)
- btl: marker via orthology, IEA based on FGFR3 (Hsa) | implicated via orthology, IEA based on FGFR2 (Hsa)
- Bx42: implicated via orthology, IEA based on SNW1 (Hsa)
- cathD: implicated via orthology, IEA based on CTSD (Hsa)
- Cbs: implicated via orthology, IEA based on CYS4 (Sce)
- Cdk1: implicated via orthology, IEA based on CDK1 (Hsa) | marker via orthology, IEA based on CDK1 (Hsa)
- Cdk12: marker via orthology, IEA based on CDK13 (Hsa)
- Cdk2: marker via orthology, IEA based on CDK2 (Hsa)
- Cdk4: marker via orthology, IEA based on CDK4 (Hsa)
- Cdk7: implicated via orthology, IEA based on KIN28 (Sce)
- CG10104: implicated via orthology, IEA based on CTSD (Hsa)
- CG12746: marker via orthology, IEA based on PLPP4 (Hsa)
- CG12951: marker via orthology, IEA based on KLK4 (Hsa)
- CG13893: implicated via orthology, IEA based on SEC14 (Sce)
- CG14780 (uncharacterized protein): marker via orthology, IEA based on KLK4 (Hsa)
- CG1620: implicated via orthology, IEA based on MIER3 (Hsa) | marker via orthology, IEA based on MIER3 (Hsa)
- CG16749: marker via orthology, IEA based on KLK4 (Hsa)
- CG16998: marker via orthology, IEA based on KLK4 (Hsa)
- CG17571: marker via orthology, IEA based on KLK4 (Hsa)
- CG1894: marker via orthology, IEA based on KAT8 (Hsa)
- CG30025: marker via orthology, IEA based on KLK4 (Hsa)
- CG30031: marker via orthology, IEA based on KLK4 (Hsa)
- CG30108: implicated via orthology, IEA based on MDM35 (Sce)
- CG30109 (uncharacterized protein): implicated via orthology, IEA based on MDM35 (Sce)
- CG31954 (uncharacterized protein): marker via orthology, IEA based on KLK3 (Hsa)
- CG32536: implicated via orthology, IEA based on EBAG9 (Hsa)
- CG4467: marker via orthology, IEA based on LNPEP (Hsa)
- CG5946: implicated via orthology, IEA based on CYB5R3 (Hsa)
- CG5989: marker via orthology, IEA based on LETMD1 (Hsa)
- CG6083: marker via orthology, IEA based on AKR1A1 (Hsa)
- CG8299: marker via orthology, IEA based on KLK3 (Hsa)
- chm: marker via orthology, IEA based on KAT7 (Hsa)
- Cht10: marker via orthology, IEA based on CHI3L1 (Hsa)
- Cht7: marker via orthology, IEA based on CHI3L1 (Hsa)
- Cht9: marker via orthology, IEA based on CHI3L1 (Hsa)
- CkIIalpha: marker via orthology, IEA based on CSNK2A1 (Hsa)
- Cks30A (Cyclin-dependent kinase subunit 30A): implicated via orthology, IEA based on CKS1 (Sce)
- Cks85A: implicated via orthology, IEA based on CKS1 (Sce)
- Cse1: implicated via orthology, IEA based on CSE1 (Sce)
- CTCF: marker via orthology, IEA based on CTCF (Hsa)
- CtsB: marker via orthology, IEA based on CTSB (Hsa)
- CycB: marker via orthology, IEA based on CCNB1 (Hsa) | implicated via orthology, IEA based on CCNB1 (Hsa)
- CycD: implicated via orthology, IEA based on CCND2 (Hsa)
- CycE: marker via orthology, IEA based on CCNE1 (Hsa)
- CycG (Cyclin G): marker via orthology, IEA based on Ccng1 (Rno)
- Cyp18a1 (Cytochrome P450 18a1): implicated via orthology, IEA based on CYP2C19 (Hsa)
- Cyp303a1: implicated via orthology, IEA based on CYP2C19 (Hsa)
- Cyp304a1: implicated via orthology, IEA based on CYP2C19 (Hsa)
- Cyp305a1: implicated via orthology, IEA based on CYP2C19 (Hsa)
- Cyp312a1 (Cytochrome P450 312a1): implicated via orthology, IEA based on CYP19A1 (Hsa)
- Cyp4ad1: implicated via orthology, IEA based on CYP19A1 (Hsa)
- Cyp6a13: implicated via orthology, IEA based on CYP3A4 (Hsa)
- Cyp6a14: implicated via orthology, IEA based on CYP3A4 (Hsa)
- Cyp6a16: implicated via orthology, IEA based on CYP3A4 (Hsa)
- Cyp6a17: implicated via orthology, IEA based on CYP3A4 (Hsa)
- Cyp6a18: implicated via orthology, IEA based on CYP3A4 (Hsa)
- Cyp6a19: implicated via orthology, IEA based on CYP3A4 (Hsa)
- Cyp6a20: implicated via orthology, IEA based on CYP3A4 (Hsa)
- Cyp6a23 (Cytochrome P450 6a23): implicated via orthology, IEA based on CYP3A4 (Hsa)
- Cyp6a8: implicated via orthology, IEA based on CYP3A4 (Hsa)
- Cyp6a9: implicated via orthology, IEA based on CYP3A4 (Hsa)
- Cyp6d2 (Cytochrome P450 6d2): implicated via orthology, IEA based on CYP3A4 (Hsa)
- Cyp6d4: implicated via orthology, IEA based on CYP3A4 (Hsa)
- Cyp6d5: implicated via orthology, IEA based on CYP3A4 (Hsa)
- Cyp6g1: implicated via orthology, IEA based on CYP3A4 (Hsa)
- Cyp6g2: implicated via orthology, IEA based on CYP3A4 (Hsa)
- Cyp6v1: implicated via orthology, IEA based on CYP3A4 (Hsa)
- Cyp6w1 (Cytochrome P450 6w1): implicated via orthology, IEA based on CYP3A4 (Hsa)
- Cyp9b1: implicated via orthology, IEA based on CYP3A4 (Hsa)
- Cyp9b2: implicated via orthology, IEA based on CYP3A4 (Hsa)
- Cyp9c1 (Cytochrome P450 9c1): implicated via orthology, IEA based on CYP3A4 (Hsa)
- Cyp9f2: implicated via orthology, IEA based on CYP3A4 (Hsa)
- Cyp9f3: implicated via orthology, IEA based on CYP3A4 (Hsa)
- Cyp9h1: implicated via orthology, IEA based on CYP3A4 (Hsa)
- D: implicated via orthology, IEA based on SOX2 (Hsa)
- dap: implicated via orthology, IEA based on CDKN1B (Hsa)
- Dcp-1: implicated via orthology, IEA based on CASP7 (Hsa) | marker via orthology, IEA based on CASP3 (Hsa)
- Ddr: marker via orthology, IEA based on DDR1 (Hsa)
- Decay: marker via orthology, IEA based on CASP3 (Hsa)
- Delta: marker via orthology, IEA based on DLL4 (Hsa)
- deltaTry: marker via orthology, IEA based on KLK4 (Hsa)
- Diap1: marker via orthology, IEA based on XIAP (Hsa) | implicated via orthology, IEA based on BIRC2 (Hsa)
- Diap2: marker via orthology, IEA based on XIAP (Hsa) | implicated via orthology, IEA based on BIRC2 (Hsa)
- Dif: implicated via orthology, IEA based on RELB (Hsa) | marker via orthology, IEA based on REL (Hsa), RELB (Hsa)
- dl: marker via orthology, IEA based on REL (Hsa), RELB (Hsa) | implicated via orthology, IEA based on RELB (Hsa)
- Dpm1: implicated via orthology, IEA based on DPM1 (Sce)
- dpp: marker via orthology, IEA based on BMP4 (Hsa)
- Drice: marker via orthology, IEA based on CASP3 (Hsa)
- drk: implicated via orthology, IEA based on GRB2 (Hsa)
- Dsor1: marker via orthology, IEA based on MAP2K1 (Hsa), MAP2K2 (Hsa)
- eg: implicated via orthology, IEA based on ESR1 (Hsa) | marker via orthology, IEA based on ESR1 (Hsa)
- Egfr: marker via orthology, IEA based on EGFR (Hsa) | implicated via orthology, IEA based on ERBB2 (Hsa), Erbb2 (Mmu), Erbb2 (Rno)
- eIF3h: implicated via orthology, IEA based on EIF3H (Hsa)
- enok (enoki mushroom): implicated via orthology, IEA based on KAT6B (Hsa)
- epsilonTry: marker via orthology, IEA based on KLK4 (Hsa)
- Ercc1: implicated via orthology, IEA based on ERCC1 (Hsa)
- Erk7: marker via orthology, IEA based on MAPK15 (Hsa)
- Fak: implicated via orthology, IEA based on PTK2B (Hsa)
- Fancd2 (Fancd2): marker via orthology, IEA based on FANCD2 (Hsa)
- Fen1: marker via orthology, IEA based on FEN1 (Hsa)
- fkh: implicated via orthology, IEA based on FOXA1 (Hsa)
- fw: marker via orthology, IEA based on CD55 (Hsa)
- gammaTry: marker via orthology, IEA based on KLK4 (Hsa)
- gbb: marker via orthology, IEA based on BMP6 (Hsa), BMP7 (Hsa)
- Gcn5: marker via orthology, IEA based on KAT2B (Hsa)
- gig: marker via orthology, IEA based on TSC2 (Hsa)
- Gpxl: implicated via orthology, IEA based on GPX1 (Hsa)
- GstT1: implicated via orthology, IEA based on GSTT1 (Hsa)
- GstT2 (Glutathione S transferase T2): implicated via orthology, IEA based on GSTT1 (Hsa)
- GstT3 (Glutathione S transferase T3): implicated via orthology, IEA based on GSTT1 (Hsa)
- GstT4: implicated via orthology, IEA based on GSTT1 (Hsa)
- Hasp: marker via orthology, IEA based on CD55 (Hsa)
- Hr96: implicated via orthology, IEA based on VDR (Hsa)
- htl: implicated via orthology, IEA based on FGFR2 (Hsa) | marker via orthology, IEA based on FGFR3 (Hsa)
- hyd: implicated via orthology, IEA based on UBR5 (Hsa)
- Idgf1: marker via orthology, IEA based on CHI3L1 (Hsa)
- Idgf2: marker via orthology, IEA based on CHI3L1 (Hsa)
- Idgf3: marker via orthology, IEA based on CHI3L1 (Hsa)
- Idgf4: marker via orthology, IEA based on CHI3L1 (Hsa)
- Idgf5: marker via orthology, IEA based on CHI3L1 (Hsa)
- Idgf6: marker via orthology, IEA based on CHI3L1 (Hsa)
- IKKbeta: implicated via orthology, IEA based on IKBKB (Hsa)
- InR: marker via orthology, IEA based on IGF1R (Hsa), INSR (Hsa); IEA based on INSR (Hsa) | implicated via orthology, IEA based on IGF1R (Hsa)
- ItgaPS4: marker via orthology, IEA based on ITGA1 (Hsa)
- ItgaPS5: marker via orthology, IEA based on ITGA1 (Hsa)
- JMJD5: marker via orthology, IEA based on KDM8 (Hsa)
- Jra: marker via orthology, IEA based on JUN (Hsa)
- Kdm3: marker via orthology, IEA based on KDM3B (Hsa)
- Kdm4A: implicated via orthology, IEA based on KDM4B (Hsa); IEA based on KDM4C (Hsa) | marker via orthology, IEA based on KDM4A (Hsa), KDM4B (Hsa)
- Kdm4B: implicated via orthology, IEA based on KDM4B (Hsa); IEA based on KDM4C (Hsa) | marker via orthology, IEA based on KDM4A (Hsa), KDM4B (Hsa)
- Kdm5: implicated via orthology, IEA based on KDM5B (Hsa) | marker via orthology, IEA based on KDM5A (Hsa), KDM5C (Hsa)
- ksr: marker via orthology, IEA based on KSR1 (Hsa)
- l(3)mbt: marker via orthology, IEA based on L3MBTL1 (Hsa)
- Lgr1: implicated via orthology, IEA based on LHCGR (Hsa)
- lic: marker via orthology, IEA based on MAP2K3 (Hsa)
- lok: implicated via orthology, IEA based on CHEK2 (Hsa)
- Manf: implicated via orthology, IEA based on MANF (Hsa)
- MCPH1: implicated via orthology, IEA based on MCPH1 (Hsa)
- mei-41: implicated via orthology, IEA based on MEC1 (Sce)
- Meltrin: implicated via orthology, IEA based on ADAM28 (Hsa)
- Mkp3: marker via orthology, IEA based on DUSP6 (Hsa)
- mof: marker via orthology, IEA based on KAT8 (Hsa)
- mre11: implicated via orthology, IEA based on MRE11 (Sce)
- Msh6: implicated via orthology, IEA based on MSH6 (Sce)
- mt:ATPase6: implicated via orthology, IEA based on ATP6 (Sce)
- Muc11A: implicated via orthology, IEA based on MUC1 (Hsa)
- Muc12Ea: implicated via orthology, IEA based on MUC1 (Hsa)
- Myc: marker via orthology, IEA based on Myc (Rno) | implicated via orthology, IEA based on MYC (Hsa), Myc (Mmu); IEA based on MYC (Hsa)
- Myd88: marker via orthology, IEA based on MYD88 (Hsa)
- nbs: marker via orthology, IEA based on NBN (Hsa) | implicated via orthology, IEA based on NBN (Hsa)
- Ncoa6: implicated via orthology, IEA based on NCOA6 (Hsa)
- nec: implicated via orthology, IEA based on AGT (Hsa)
- Nos: implicated via orthology, IEA based on NOS3 (Hsa)
- Ogg1: implicated via orthology, IEA based on OGG1 (Hsa)
- okr: implicated via orthology, IEA based on RAD54L (Hsa)
- osa: implicated via orthology, IEA based on ARID1A (Hsa)
- p130CAS (p130CAS): marker via orthology, IEA based on BCAR1 (Hsa)
- p23: marker via orthology, IEA based on PTGES3 (Hsa)
- p53: implicated via orthology, IEA based on TP53 (Hsa), TP73 (Hsa), Trp53 (Mmu); IEA based on TP73 (Hsa)
- Pak: marker via orthology, IEA based on PAK1 (Hsa)
- pan: implicated via orthology, IEA based on TCF7L2 (Hsa)
- Pc: implicated via orthology, IEA based on CBX7 (Hsa)
- Phb1: implicated via orthology, IEA based on PHB1 (Hsa)
- Pms2: marker via orthology, IEA based on PMS2 (Hsa)
- Pp2C1: implicated via orthology, IEA based on PPM1D (Hsa)
- Psi: marker via orthology, IEA based on FUBP1 (Hsa)
- Psn: implicated via orthology, IEA based on PSEN2 (Hsa)
- Pten: implicated via orthology, IEA based on PTEN (Hsa) | marker via orthology, IEA based on PTEN (Hsa)
- Pvf1: marker via orthology, IEA based on PDGFA (Hsa)
- Pvr: marker via orthology, IEA based on Flt1 (Rno), KDR (Hsa), PDGFRB (Hsa); IEA based on CSF1R (Hsa)
- Rac1: marker via orthology, IEA based on RAC1 (Hsa)
- Rac2: marker via orthology, IEA based on RAC1 (Hsa)
- rad50: implicated via orthology, IEA based on RAD50 (Sce)
- Ranbp21: implicated via orthology, IEA based on XPO5 (Hsa)
- Ras85D: implicated via orthology, IEA based on KRAS (Hsa), Kras (Rno)
- Rel: implicated via orthology, IEA based on NFKB1 (Hsa)
- Rho1: marker via orthology, IEA based on RHOA (Hsa); IEA based on RHOA (Hsa), RHOB (Hsa), RHOC (Hsa)
- rl: marker via orthology, IEA based on MAPK1 (Hsa)
- Rrp1: implicated via orthology, IEA based on APEX1 (Hsa)
- rudhira: marker via orthology, IEA based on BCAS3 (Hsa)
- run: marker via orthology, IEA based on RUNX2 (Hsa) | implicated via orthology, IEA based on RUNX3 (Hsa)
- RunxA: implicated via orthology, IEA based on RUNX3 (Hsa) | marker via orthology, IEA based on RUNX2 (Hsa)
- RunxB: marker via orthology, IEA based on RUNX2 (Hsa) | implicated via orthology, IEA based on RUNX3 (Hsa)
- scb (scab): marker via orthology, IEA based on ITGA1 (Hsa)
- scw: marker via orthology, IEA based on BMP7 (Hsa)
- Shc: marker via orthology, IEA based on SHC1 (Hsa)
- shf: implicated via orthology, IEA based on WIF1 (Hsa)
- Shmt (Serine hydroxymethyl transferase): implicated via orthology, IEA based on SHMT1 (Hsa)
- Skp2: marker via orthology, IEA based on SKP2 (Hsa)
- sl: marker via orthology, IEA based on PLCG1 (Hsa)
- smal (smoke alarm): marker via orthology, IEA based on DDR1 (Hsa)
- Smr: marker via orthology, IEA based on NCOR2 (Hsa)
- so: marker via orthology, IEA based on SIX1 (Hsa)
- Sod2: implicated via orthology, IEA based on SOD2 (Hsa)
- spel1 (spellchecker1): implicated via orthology, IEA based on MSH2 (Hsa); IEA based on MSH2 (Sce)
- spn-A: implicated via orthology, IEA based on RAD51 (Hsa); IEA based on RAD51 (Hsa), RAD51 (Sce) | marker via orthology, IEA based on RAD51 (Hsa)
- spn-B: implicated via orthology, IEA based on XRCC3 (Hsa)
- Spn27A: implicated via orthology, IEA based on AGT (Hsa)
- Spn28B: implicated via orthology, IEA based on AGT (Hsa)
- Spn28Da: implicated via orthology, IEA based on AGT (Hsa)
- Spn28Db: implicated via orthology, IEA based on AGT (Hsa)
- Spn28Dc (Serpin 28Dc): marker via orthology, IEA based on SERPINE1 (Hsa)
- Spn28F: implicated via orthology, IEA based on AGT (Hsa)
- Spn31A (Serpin 31A): implicated via orthology, IEA based on AGT (Hsa)
- Spn38F: implicated via orthology, IEA based on AGT (Hsa)
- Spn42Dd: implicated via orthology, IEA based on AGT (Hsa)
- Spn43Aa: implicated via orthology, IEA based on AGT (Hsa)
- Spn47C: implicated via orthology, IEA based on AGT (Hsa)
- Spn53F: implicated via orthology, IEA based on AGT (Hsa)
- Spn55B: implicated via orthology, IEA based on AGT (Hsa)
- Spn88Ea: implicated via orthology, IEA based on AGT (Hsa)
- Spn88Eb: implicated via orthology, IEA based on AGT (Hsa)
- spo: implicated via orthology, IEA based on CYP1B1 (Hsa); IEA based on CYP17A1 (Hsa), CYP1A1 (Hsa), CYP1A2 (Hsa)
- spok: implicated via orthology, IEA based on CYP1B1 (Hsa); IEA based on CYP1A1 (Hsa), CYP1A2 (Hsa)
- sr: marker via orthology, IEA based on EGR1 (Hsa), Egr1 (Rno)
- Sse: implicated via orthology, IEA based on Espl1 (Mmu)
- St1: implicated via orthology, IEA based on SULT1A1 (Hsa); IEA based on SULT1E1 (Hsa)
- St3: implicated via orthology, IEA based on SULT1E1 (Hsa); IEA based on SULT1A1 (Hsa)
- Stat92E: implicated via orthology, IEA based on Stat1 (Mmu)
- stg: marker via orthology, IEA based on CDC25C (Hsa)
- Su(var)3-3: marker via orthology, IEA based on KDM1A (Hsa); IEA based on Kdm1a (Rno)
- Sytbeta: marker via orthology, IEA based on SYT13 (Hsa)
- tai: implicated via orthology, IEA based on NCOA3 (Hsa), Ncoa3 (Rno)
- tau: marker via orthology, IEA based on MAPT (Hsa)
- tefu: implicated via orthology, IEA based on ATM (Hsa)
- Tehao: implicated via orthology, IEA based on TLR4 (Hsa); IEA based on TLR2 (Hsa), TLR4 (Hsa)
- Tes: marker via orthology, IEA based on TES (Hsa)
- Tet: marker via orthology, IEA based on TET2 (Hsa)
- Timp: marker via orthology, IEA based on TIMP1 (Hsa), TIMP3 (Hsa)
- Tip60: marker via orthology, IEA based on KAT5 (Hsa)
- Tis11: marker via orthology, IEA based on ZFP36 (Hsa)
- Tl: implicated via orthology, IEA based on TLR2 (Hsa), TLR4 (Hsa); IEA based on TLR4 (Hsa)
- Toll-9 (Toll-9): implicated via orthology, IEA based on TLR2 (Hsa)
- trr: marker via orthology, IEA based on KMT2D (Hsa)
- trx: marker via orthology, IEA based on KMT2B (Hsa)
- Try29F: marker via orthology, IEA based on KLK3 (Hsa)
- TSG101: implicated via orthology, IEA based on TSG101 (Hsa) | marker via orthology, IEA based on TSG101 (Hsa)
- twi: implicated via orthology, IEA based on TWIST1 (Hsa)
- tws: implicated via orthology, IEA based on PPP2R2B (Hsa)
- Ugt302K1: implicated via orthology, IEA based on UGT1A1 (Hsa)
- Ugt35C1: implicated via orthology, IEA based on UGT1A1 (Hsa)
- Ugt49B2: implicated via orthology, IEA based on UGT1A1 (Hsa)
- upSET: marker via orthology, IEA based on SETD5 (Hsa)
- Urod: marker via orthology, IEA based on UROD (Hsa)
- Utx: marker via orthology, IEA based on KDM6A (Hsa)
- WDR79: marker via orthology, IEA based on WRAP53 (Hsa)
- wg: implicated via orthology, IEA based on Wnt1 (Mmu)
- Wnt2: marker via orthology, IEA based on WNT7B (Hsa)
- Wnt4: marker via orthology, IEA based on WNT9A (Hsa)
- Xpd: implicated via orthology, IEA based on ERCC2 (Hsa)
- zfh2: marker via orthology, IEA based on ZFHX3 (Hsa)

Further genes annotated to more specific terms (106):
- Amph (Amphiphysin)
- Frmd5 (FERM domain containing)
- Src42A (Src oncogene at 42A)
- ATP7 (ATP7)
- Smox (Smad on X)
- pix (pixie)
- twe (twine)
- Prosbeta1 (Proteasome beta1 subunit)
- Lerp (lysosomal enzyme receptor protein)
- CG32277 (uncharacterized protein)
- Antp (Antennapedia)
- CG32270 (uncharacterized protein)
- fz (frizzled)
- Oatp58Db (Organic anion transporting polypeptide 58Db)
- Cyp12d1-p (Cytochrome P450 12d1 proximal)
- FBXO11 (F-box protein 11)
- dop (drop out)
- CG9436 (uncharacterized protein)
- sima (similar)
- rictor (rapamycin-insensitive companion of Tor)
- Np (Notopleural)
- PCNA2 (Proliferating cell nuclear antigen 2)
- BNIP3 (BNIP3)
- Mdr50 (Multi drug resistance 50)
- Eno (Enolase)
- Cyp12b2 (Cytochrome P450 12b2)
- CatB (Catalase B)
- C901 (C901)
- Art4 (Arginine methyltransferase 4)
- Arpc2 (Actin-related protein 2/3 complex, subunit 2)
- Mlh1 (Mlh1)
- Cat (Catalase)
- spn-D (spindle D)
- Pkc53E (Protein C kinase 53E)
- dco (discs overgrown)
- polo (polo)
- Ptp4E (Protein tyrosine phosphatase 4E)
- CG33177 (uncharacterized protein)
- Top2 (Topoisomerase 2)
- croc (crocodile)
- ARY (Aldo-keto reductase on Y)
- Cyp12d1-d (Cytochrome P450 12d1 distal)
- HDAC1 (Histone deacetylase 1)
- Cyp301a1 (Cytochrome P450 301a1)
- nej (nejire)
- Mgstl (Microsomal glutathione S-transferase-like)
- dlg1 (discs large 1)
- CG9095 (uncharacterized protein)
- Cyp12c1 (Cytochrome P450 12c1)
- Sox14 (Sox box protein 14)
- Crk (Crk oncogene)
- B-H2 (BarH2)
- Cyp49a1 (Cytochrome P450 49a1)
- XRCC1 (XRCC1)
- alpha-Cat (alpha Catenin)
- Amacr (Alpha-methylacyl-CoA racemase)
- SAK (Sak kinase)
- Rtel1 (Regulator of telomere elongation helicase 1)
- Oatp58Da (Organic anion transporting polypeptide 58Da)
- Mdr49 (Multi drug resistance 49)
- B-H1 (BarH1)
- CG32271 (uncharacterized protein)
- Tsp66E (Tetraspanin 66E)
- PolE1 (DNA polymerase epsilon subunit 1)
- Sb (Stubble)
- Ptp10D (Protein tyrosine phosphatase 10D)
- Cyp12e1 (Cytochrome P450 12e1)
- aPKC (atypical protein kinase C)
- Cyp12a4 (Cytochrome P450 12a4)
- Fas3 (Fasciclin 3)
- Oatp58Dc (Organic anion transporting polypeptide 58Dc)
- CAH7 (Carbonic anhydrase 7)
- Oatp33Ea (Organic anion transporting polypeptide 33Ea)
- CG10863 (uncharacterized protein)
- Rbf2 (Retinoblastoma-family protein 2)
- Cyp12a5 (Cytochrome P450 12a5)
- CG15365 (uncharacterized protein)
- Atg1 (Autophagy-related 1)
- FANCI (Fanconi anemia complementation group I)
- kay (kayak)
- Aduk (Another Drosophila Unc-51-like kinase)
- BI-1 (Bax Inhibitor-1)
- Rad51D (Rad51 recombinase D)
- Tsp96F (Tetraspanin 96F)
- thoc5 (thoc5)
- Mmp2 (Matrix metalloproteinase 2)
- PolH (DNA polymerase eta)
- CG3795 (uncharacterized protein)
- RnrS (Ribonucleoside diphosphate reductase small subunit)
- CG33178 (uncharacterized protein)
- Lkb1 (Lkb1 kinase)
- CAH9 (Carbonic anhydrase 9)
- Det (Deterin)
- rho-7 (rhomboid-7)
- arm (armadillo)
- E(z) (Enhancer of zeste)
- Bsg (Basigin)
- Mkk4 (MAP kinase kinase 4)
- Brms1 (BRMS1 transcriptional repressor)
- PCNA (Proliferating cell nuclear antigen)
- Ccn (Ccn)
- Mdr65 (Multi drug resistance 65)
- CG10226 (uncharacterized protein)
- cno (canoe)
- inaC (inactivation no afterpotential C)
- CG7560 (uncharacterized protein)
